Organism: Bos taurus
Source: Gene Ontology annotations
Aspect: biological process
Evidence codes: IBA biological aspect of ancestor; IEA electronic annotation; ISS sequence or structural similarity

Genes annotated directly (4):
- ELOVL5: involved in, IEA; IBA
- E1BBK7: involved in, IBA
- ELOVL3: involved in, IEA; IBA
- ELOVL7: involved in, IEA; ISS; IBA

Genes annotated directly: involved in, IEA (4):
- ELOVL2
- ELOVL4
- ELOVL6
- HSD17B12 (hydroxysteroid 17-beta dehydrogenase 12)

GO term: fatty acid elongation, saturated fatty acid
Elongation of a saturated fatty acid chain.
Identifier: GO:0019367
Parent terms: is a fatty acid elongation
